Gene list: REL
Organism: Homo sapiens
Source: Harmonizome dataset JASPAR Predicted Human Transcription Factor Targets 2025
Set type: transcription factor
Association: target gene-transcription factor associations predicted using known transcription factor binding site motifs
Measurement: association by computational motif search
v-rel avian reticuloendotheliosis viral oncogene homolog. This gene encodes a protein that belongs to the Rel homology domain/immunoglobulin-like fold, plexin, transcription factor (RHD/IPT) family. Members of this family regulate genes involved in apoptosis, inflammation, the immune response, and oncogenic processes. This proto-oncogene plays a role in the survival and proliferation of B lymphocytes. Mutation or amplification of this gene is associated with B-cell lymphomas, including Hodgkin's lymphoma. Single nucleotide polymorphisms in this gene are associated with susceptibility to ulcerative colitis and rheumatoid arthritis. Alternative splicing results in multiple transcript variants encoding different isoforms. [provided by RefSeq, Apr 2014] (NCBI Entrez Gene Database, 5966)
Link: https://ncbi.nlm.nih.gov/gene/5966

Genes (2500):
ASMTL H4C15 SLC39A13-AS1 H3C7 CD99 PEAK3 ATP6V1C2 PPAN-P2RY11 KLHL17 NOC2L POTEJ LHFPL3 OPN1MW3 ASF1B DARS1 POTEA PLIN4 LINC02762 KREMEN2 PRKCSH DAAM2-AS1 DMXL2 CXCL10 CCM2L DHRS3
KCTD11 CXCR5 NFKBIA EXTL2 POTEM MEGF8 GSDMD FCF1 AREL1 ATP5MC1 ALPK3 H1-1 PSME2 THSD7B NOTCH2NLB MARK2 ZFP36L1 TSC22D4 SESN2 ZNF34 NAT16 ARHGEF3 KRABD3 APOE TANK
SH2D4B PLPPR3 TTF2 TYW5 MAIP1 CCKAR H3C13 POC1A SLC30A7 RPP25L FRMD4B H2BC5 MYD88 CACTIN NCAPG2 ANKLE2 ADGRF3 POTEH SENP1 RPL15 RBM14-RBM4 AMZ2 PIKFYVE DPP3 BUB3
HSP90B1 PLCXD1 ZNF221 FAM114A1 CHD4 LRRC8C IGF2BP1 IL10 VCAN SERPINB7 ATP1A4 TNFSF18 VTA1 SAA2 VARS2 CCL28 ESAM FGF17 FAM89A CHMP4B PPP2R3B KIFC3 MAP4K5 ATP1B1 SLC25A6
AK1 KRTAP12-4 SYNGAP1 APTX SNUPN MCF2L2 CSF3 RORA SLC6A4 TAF11L7 BEX2 ICAM1 MOGAT3 CEACAM4 SOHLH1 ZNF670 TLDC2 CCL5 UNC13D CD96 PTGFRN LSG1 ZFP42 NCAPG MRPL41
TBX22 ZYX CILK1 GAL3ST3 VAPA ARHGEF40 STARD3 CMA1 MCAM LGI4 ZNF865 DOCK10 RFPL1 PIK3R2 NUDT8 LNX1 CEACAM8 NOSIP LONP1 CCZ1B BCL11B LILRB2 PDZD2 THAP3 ATP5MJ
NBPF10 ARSA LRG1 LILRB5 FBF1 GYPC IL22RA1 SLCO4A1 GPX3 COL12A1 SGK3 BUB1B-PAK6 ZNF419 MGME1 MMP9 RASSF9 CNTN3 LRRC42 ZNF224 SNX5 EPHA4 NPY2R IER2 STX10 LAMA4
BRIP1 CNIH3 FAM163A NAT8 RELB PTGES TMEM190 TIMM21 CEP15 PLXNA1 SGPP2 ABI1 STXBP5 SPMIP4 SEPSECS MYB SMIM44 GALNT18 TMEM184C CXCL2 BOLA2B ARHGAP9 FOXP4 JAKMIP3 B4GALT5
AKT1S1 DDTL NBPF8 NFAT5 TMEM95 PBRM1 NOCT SMIM38 HYAL3 STXBP3 NAA80 TEDC1 CHST2 NTN1 TXN2 KIF3B GPR75 SNRPD2 NANOS3 FMNL3 CARS2 ACAN B3GALNT1 CDPF1 TMBIM6
SPATA6 RGS16 POFUT3 TXNL1 RBFOX3 SLC9A2 GARS1 PTH2R SAR1B SMG7 SH3GL2 CYBC1 KRT18 ARL6IP5 GALNT9 SON IL22RA2 IZUMO1 IRF3 SNX29 METAP1 SCAMP2 NPIPB2 B4GALT1 ILKAP
DIS3L2 ASZ1 BST2 ERO1B SELENOH INSYN2B ROCK2 RBMXL1 R3HDM2 CDK14 MMP23B S100A9 CFL2 KYAT3 RIPK2 RPL7A VCAM1 MAGEA10 RBP5 FREM2 MED22 ITPR1 ABRAXAS2 PSMB8 SPATA17
PIK3IP1 ARHGAP24 TRIM28 FSCN3 PTGER4 ZSCAN5B ATP12A ACTN1 OVCA2 CCL4L2 TDRD10 GMNN SAP30L ANKRD18A TAOK1 CHODL CCR6 ASRGL1 FAM234B LMX1B DOCK8 SEC14L1 SERINC4 DEFB4A ACVR2B
MAGEA9B SGMS2 CIC VPS18 DNAJC3 PPP1R15B FCGR2A ZNF577 ZNF609 CASZ1 YBX2 ZNF367 PITRM1 PBX2 SCO2 ZNF587B NDRG2 PINLYP EEF1A2 PCDH18 WNT7A WWC2 ITM2C NSUN6 PCED1A
CCDC57 RARRES2 TMEM88 FXYD7 TMEM74 GTF2IRD2B GGT7 ARL5B DLGAP3 SMPD3 INSL6 RPL6 DHRS4L2 EIF3L RPL31 SLC12A9 GPSM3 POU2AF3 SUPV3L1 EPHA1 ZSCAN10 UTP3 GNG3 PDE5A S100A8
METRNL PLEK OR2T3 MOB3B KIAA1614 ZNF782 USP32 ISLR2 RNF31 ADAMTSL5 RAB43 ASPHD1 CHRD UBE2E1 CCDC71 ANXA8L1 WNT5B NUDT19 MCM7 HPCAL4 SLC26A8 MCEMP1 TBC1D1 IL27 PRDM5
ABL1 MAGEC2 SERHL2 MANF PTGS1 KLKB1 TDRD9 GPR137C ARAP1 MSGN1 CCNYL1B DIAPH2 ACSF3 BMP1 ARHGAP33 CHAMP1 CYP11B2 KNDC1 POTEB3 MRPL34 TAPBP SFTPA1 RRP9 PRR35 NAA20
WDFY2 PLOD2 CYP7B1 NOL11 NXT1 EML6 PVRIG METAP2 GCSAM MAN2C1 ANKAR TTLL10 AP2A2 ABHD3 ZNF766 ARHGEF11 TNFSF13 PAX2 GRID2 SMIM35 CHRNA6 POU2AF1 RNF141 ETV4 ETFA
AADACL4 ZRANB2 TOPBP1 FIZ1 STIM2 KLRG1 ZNF480 PLXNA2 UBE2Z CHRND LGALS7B CNTN1 VSIG2 BACC1 GPHRA NEK6 FUT1 DCTPP1 DZIP1L TXNDC8 SERPINA1 MYF5 UNC45A ERVH48-1 ALKBH5
SIM1 GM2A CFAP418 CDH17 FSCB HAUS6 PPP2R5D IRF8 BICD1 SOAT2 PCDH10 SMIM10L2B CEP112 HHATL NGF TTYH1 TET3 MAGI3 SFTPA2 GLYATL1B BCL9L DIDO1 CHRNG CLDN12 MRGPRF
CHORDC1 TMEM234 KANK1 DCST1 EBI3 SPAG17 DOCK1 CTXN3 SLC8A3 CTSE PCDH7 ADAMTS2 ETS2 SLFN12 CEP135 TSPAN15 PNMA5 XPNPEP1 SUPT16H TOP2B SRF CHRNA2 SHISA9 CLIC2 BTBD19
PROKR2 TNFRSF13B INAFM1 ZCCHC10 SFMBT2 CANT1 ZNF587 PGLYRP1 WNT1 SCGB1C2 RIMS2 RGS19 RPUSD3 OPRL1 PALLD TMEM106A PATL2 NKIRAS1 RHBDL3 PRKACG CYP19A1 AGBL2 SIN3A VGLL2 NMBR
RUSC2 LLGL1 NMD3 APCDD1L SIX5 REG3A TM6SF2 OLA1 RANBP2 PTCHD3 SPATA22 SLC2A4 MAPKAPK2 NFATC1 ZSCAN2 MAPK11 MAP4K2 MRPL24 CXCL3 VSTM2B TM4SF1 TELO2 ZNF776 MSH5 MEFV
UHRF2 TSPAN32 MPZ NFKBIL1 LRRC37B LRRC8B CLDN9 TRIM31 PLPP4 PNMA6E SVOPL PDHX SNCG SYNPO HSD17B4 MT2A SMOX TNFRSF10B GALNT15 SREK1IP1 BANF2 POPDC2 SLC39A11 SFXN1 TSG101
MTRF1L CCER1 UNC5B PVR JMJD6 RUFY1 ANXA7 OR10AC1 ZNF563 SEC24A FOXB1 EGF RNF103 TOX4 PAPOLA GASK1A ERVV-2 ARL13B IPO4 TNFRSF10D SELENBP1 RXRA RIMBP3C GPR75-ASB3 ZNF805
RIMBP3 CLEC12B TAS2R3 PCDHA4 HPS3 UQCC5 CDC42EP4 APRT DMWD SNX10 DNAAF5 TPCN2 CCNE2 GPHB5 NUP210L PMF1-BGLAP PYDC1 TBL1X EID2 TBX5 MVB12A FAM246C GGA1 SMARCC1 KRI1
PTGIR SWAP70 FYCO1 LSR PEX11B DNAJB2 UPF3B RDH16 FGF6 LMBRD1 BRMS1L ZNF43 CALCB LENG9 SEMA4B TKFC RIPOR3 TENT5B LGALS12 SPRR3 VSTM5 RMDN2 PHGDH GPBP1 TSKU
APBA3 PTPN5 SERPINC1 CYGB OR4X2 RSPH3 ZNF697 BATF PID1 SEC23B DCANP1 PALB2 SRGAP1 TBCE TUT7 CFB PGPEP1 P2RX2 SNED1 GART ZNF543 CXCR3 HDAC9 DPEP3 LAGE3
RBX1 PITX2 HOXB9 SHE MAGED4 USP50 FDPS NANOS1 KRTAP23-1 HEBP1 PPM1A SH3D19 ASB8 ANO4 STX1A FAAP20 PTCH1 CNRIP1 PSMD11 YBX3 SPATA2 SLC6A14 INHA NAALADL1 KLHL6
RND1 DDX39B KCNH4 ADAM23 FAM110A ATP2A2 CDKN2B MICALL2 CNTNAP5 ARPC1A SACK1A NCSTN SLC22A11 NELFCD LTB4R2 AK7 WASHC3 CYREN SCYGR2 RIN1 AZIN1 EHMT1 YBEY LRRC3 TCEA3
FCN1 NRG4 RAMP2 RGPD4 NRN1 ACTL9 LTBP1 HOXC8 ZNF630 DESI2 MCM3AP ZC3H7B TMEM266 FAM236C TMSB15C DAGLB SLC35E2B COPS4 FAM219B PHLDA2 ZNF530 SSH2 GRIFIN SPNS1 FGFR4
SLC30A3 CNN3 AIF1L PARP9 KDELR2 RHOBTB3 CYP3A7-CYP3A51P ZNF578 FAM171A1 SNRK UBXN7 CCDC124 AP1G2 HR OTUD3 BBLN ACTMAP HLA-DQB2 OR2T34 TUBA1C CBLL1 SIGLEC10 MC3R FAM219A CR1L
CRHR1 BCL2L2 BAIAP2L2 B2M CLIC6 ABCG2 GNPAT PPP1R3F MMP12 TRAF1 SPTB MISP TACC2 UBE2M TUBB6 RNF103-CHMP3 RAB19 SRSF4 NKX2-1 CDK3 DGUOK LOC100288966 HID1 CCDC102A HNF1B
COMMD2 ZMYM2 FSAF1 ZNF510 SIGLEC14 NREP ESYT3 ACAD10 PAFAH1B3 DCAF12 C6orf89 SMURF2 SLC39A3 SIGLEC5 ARHGAP36 BGLAP AP1M2 CYP2A13 FBXL8 NR1H4 IL7 LSM11 GPX6 BANP VMO1
PCSK6 SLC38A3 FBXO46 PCDHGA5 CPA5 VWC2L NLRP3 ST8SIA2 DGKH DNAJA1 AURKAIP1 VPS26B NDUFA9 CLEC11A NUDT5 CACNA1F UTP15 KRT23 RAX BTC BPGM AKAP3 DNAI2 CKB B4GALT6
COG3 PTCHD1 AANAT ERFE FAM90A17 FAM90A16 FAM90A9 FAM90A8 FAM90A18 DDIT4 STH WNT10B SH2D1B KBTBD4 KBTBD8 CRISPLD2 UPF1 HNRNPC NFATC2IP TIGAR ADM5 OSER1 LAG3 ADAMTS14 SP2
CD63 SMCR8 NDUFA7 APLF MICALL1 UGT1A5 PLIN3 SDR9C7 USP24 CYB5R2 FRMD7 TOP3A STK24 PP2D1 STON1-GTF2A1L PRR23D2 POLR1H RAB6D AOPEP H2BC4 ITGAX WWP1 SCD5 ZNF598 CCDC73
MUC16 SFR1 NPBWR1 TM7SF3 MRPS21 ARIH2 PTPN3 NAP1L5 TULP1 SMG5 FGF19 UTP18 ACAD9 SETD6 NPW NCK2 ZNF341 STX2 TMEM79 ANKZF1 SLC39A4 GDNF ATG9A SERPINA12 LRP12
RPL19 PSMC3IP DGCR6L ZNF606 EIF4H KIAA0040 NIBAN1 PALM2AKAP2 SIPA1L2 SLC25A37 CHRNA1 KLK2 ZNF335 EIF1B ZNF549 MXI1 SYNM ASAP2 EBF4 TESK1 RALB POLL DHX34 CFAP57 HES2
HARBI1 NOS1AP PLCH1 SLC16A2 PACS1 ACTG1 CFHR2 CFHR1 FRAS1 OR10AD1 COX7A1 GAST CATSPERD VSIG4 VN1R4 YARS1 CEP43 PIERCE1 SSBP4 IFI35 NLGN4X FXR2 MAML1 MS4A7 CNTLN
CABP2 FCN2 FOSB IRX1 EN2 DNAH2 ZNF763 ETV3 STOML2 TREML1 RLN1 RLN2 TPM3 MS4A14 ZNF792 GABRA5 PALD1 FOLR2 SLC16A6 GSTM2 RRAD LILRA5 RPL22L1 RAB42 BBS7
ARHGAP6 TINAG PSPN PTPMT1 TMEM255A TMEM242 RIPPLY1 RUMY3 ENTPD5 SERINC5 SFSWAP PALMD HLTF EID2B JMJD7 STOX2 NHS MXD1 HOXD11 POLR1A MAP2K7 TUFT1 NUDCD3 SLC39A2 JMJD7-PLA2G4B
DACH1 TSGA13 CXXC1 EGFL7 BCAR1 SF3B3 GAPDHS NR1I3 OR2AT4 UBXN8 PODXL PGRMC1 USP44 UCMA SND1 TAMALIN CDIN1 HOXA11 SP140L NFKBID FGF1 EBPL TBC1D14 ZNF365 LMF2
PDGFRB CHRM4 OR56B1 BPTF PMVK C1R EDDM3B NUDT6 FASTKD4 TINAGL1 PEMT CYP11B1 HAAO ERAS CPNE4 TXLNA SLFN14 AUNIP ISOC2 MEOX2 TMEM232 KCNAB1 ZNF778 C2CD5 ZNF226
ZNF227 CCDC190 TPTEP2-CSNK1E TEX51 ERGIC1 UNC5A DHX40 MRPS5 NCOA3 CHST13 PI3 ANKRD54 GOLGB1 PREB RPL8 ZNF541 ACD TM9SF4 PRRX2 ADGRF5 POTEB NDUFAF3 PTPN7 PSEN1 METTL16
INSIG1 ADAMTSL1 ADAD1 SCG3 WDR89 SERPINH1 P2RY8 DEPDC1 TSTD1 ARSL TAF11L9 TAF11L10 TAF11L8 MMS19 IP6K2 CHST15 MXRA5 COPS3 SEC14L2 UPF2 HNRNPK FASN CTAG1A RSL1D1 PRSS54
RGN EPX PRKAR1B INPP5B RPUSD4 LYPD6 SORD ARHGEF25 INTS6 MCPH1 SIRAL1 NALCN TRPV1 ARHGEF10L BRS3 NUDT9 LCLAT1 MAPRE2 ATM POMK RHOBTB2 GRB7 GINS3 ZNF124 FAM133A
BCAN BMERB1 ZNF892 PPP1R26 SLC38A1 SYNGR2 DOCK9 IL9R KLHL42 LZTR1 THTPA AP4B1 KCNC3 NDUFAF1 ZNF827 KRTAP8-1 IL17B PRDX5 SUCO EMC6 ARSK DPYSL2 TAX1BP3 ZNF695 ZBTB33
TTLL8 GIMAP5 YES1 OR11H4 CD6 MTCL3 LTBP4 KCNG3 ANKHD1 MIB1 TIPE3 CCDC169-SOHLH2 OVOL2 TEX261 GPBP1L1 IFNA13 TUBGCP3 SRPRA KMT5A SKIC3 CCDC192 FKBP1A CDC42EP2 C4B PDGFC
RNF225 TMEM69 DNAH17 KCNK4 NPIPB15 CLPX ABHD6 DNAH5 ASCL3 DHTKD1 PRKAA2 SLC43A2 VPS26A CACNG1 UMOD C4A NANOS2 PARP3 NSMCE1 WSCD1 DMTF1 SLC9A3 PSME4 SYT13 CD70
TMEM42 ACYP2 RTTN PLPP3 TMEM275 ZBED8 ANAPC1 SOD2 PCDHGA7 LMNB1 MT1X PABPN1 ANKRD44 IKZF1 NME4 SLC6A6 RTF1 SH2D2A NTM PDE4C INKA1 MIURF TUBA1A MYCBP2 CHRNA4
ZDHHC23 SYNE3 CCL24 COCH HOXD13 PRELID1 MRGPRX3 MRGPRX2 DEAF1 MAP2K3 RAB24 TDRD6 RPL34 TGFB3 MUSK FAM131A ZNF37A PKMYT1 LAPTM5 PANX1 TRIM63 FAM186B CSF1 ARMCX5-GPRASP2 BORCS5
GLIPR2 MKNK1 MOB3C SERPINA4 SERPINA5 ZFHX2 MATN3 LIMS1 LRRC34 WARS2 ZNF395 PRG2 R3HDML LRRIQ4 CRK PTGER1 KATNB1 RBM15 LILRA6 ICA1 LRFN4 GLI3 HJURP MYZAP POLG2
TMOD3 GPR15LG NT5C1A SYMPK GADL1 KCNJ4 TRPC4 UGT1A3 DUX4 INO80D RBM22 TMBIM1 EDN3 RDH13 DCHS2 AMY1C SOAT1 AMY1A EXD1 RIC8B TXNDC16 OR2A4 RARS2 HOXB13 ABCA12
ZNF483 ZNF502 PTTG1 ARHGAP18 ENTREP3 PCARE SLC4A11 PCDH20 DCST2 NIT2 COX19 ZNF41 PPIL6 STAT5B CXCL1 BCL10 MKRN2 CREB1 ADTRP LRRC37A3 SYS1 TRMT61B MICB VPS29 MKKS
LAMTOR2 GDI2 ANKRD33B CAMTA1 PI4K2B PEX39 FAM240C DIS3 OGDH SH2D3A RGL2 CASP4 FOXN4 ITGA5 KRTAP10-8 MYO1E MINPP1 L3MBTL4 USP48 PARP1 ZBTB2 CSRP2 SIX4 ELAVL1 LIPG
GRHPR MYH6 FBH1 NICN1 SLC18A3 CTSS MYO3B FUT7 UEVLD CHD3 SHD SMARCD2 LRFN5 NAA38 NBPF12 SCYGR4 MISFA TAAR6 TAF1 GYS1 RUVBL2 ZNF354B ASPSCR1 HDHD2 ANKRD16
CNTNAP4 LRRTM2 IL27RA GBP4 LNCOG SPDYE14 ZC3H12C FGR GJB3 SPAM1 TPBGL CD40 NLK ALG6 PRR33 DENND1A CLIC5 HDLBP KRTAP13-1 ARPC4-TTLL3 CNFN ANKRD10 HSD3B7 AGTPBP1 CLNS1A
RBMS1 TRNAU1AP CAVIN2 TRIML2 MRPS7 PEF1 DSC3 CNTNAP1 PRDM4 OR7G3 GEMIN7 TCF15 IL17C IL23A TCEAL8 DENND6B HYDIN CXCL6 MYO3A PTMA CCDC13 SCRT2 SNAP47 MRPL30 RAB32
PROX1 PPP1R13B FCHSD2 CEBPG PHLDA3 PTGDR LDAH ADRA1B DNAJB8 ZNF774 ITPA IL23R ZNF160 BFSP1 LMO2 TCF7L2 GAA ERBB2 LTB GRIPAP1 BMPR2 DSTN LCE3D SLC49A4 FBL
CADPS2 PCNA ZNF605 CYFIP1 CLEC4D SMAD7 CHFR WDR77 EIF4ENIF1 C1RL NLRP11 NRSN2 CD300A EHHADH EMC10 ACTRT3 PARS2 EXOC3L4 CDS2 GATA4 F5 KCND1 CNNM3 QARS1 INTS15
KLHL18 FAM204A NFKBIZ RASGRP4 ERCC3 DYDC1 CRABP2 ACAA1 PLA2G4C GOLT1A NCAPH ZNF318 OTX2 POLR1D WIZ CHD8 CMTR1 DDX28 UBE2H REL URM1 CCRL2 PRICKLE2 SLC25A15 CDK9
SLC35A2 MCM3 FAM47E-STBD1 ATP4A OR2T4 UBE4B USP7 OR2I1 HOXA6 PSMG2 PATL1 TNFRSF25 TTLL11 CCDC8 AGR2 CBR3 DCAF16 PIEZO1 MID1IP1 ZFAND3 RBMY1D WWC3 CD69 ARSG OSGIN1
SMARCD1 AKAP13 ZNF439 EDAR PRRT2 PPM1F PPM1N CLOCK SPATC1 SCAMP3 LPIN3 SLC2A6 SEMA4C ATP5IF1 VMA22 MCL1 CLSPN PRR23B HTR1A URI1 FAM163B DGCR2 KIF9 WDR73 SLITRK5
MMEL1 TRAF3IP3 OPN1LW PXDN ICAM2 KAT2A ZAP70 TCAIM RAB2B TNFRSF9 BHLHE40 ZNF205 PARP2 PPP1R15A STAM SLAMF8 ARPC5 SAMD12 ZNF442 LPIN1 HTATSF1 PLPP6 RIOX1 RIGI SYSRN
ADRA2A FUOM PTHLH TAAR8 DROSHA ALKBH7 ADAM8 SPANXN5 PLAU CCM2 ZNF212 SLITRK4 FGF16 ZNF737 BIN3 RUMY1 CACUL1 PRSS22 CLCN1 ANKK1 NEUROG3 DNAJB11 MKX TNFAIP1 RSPO2
ADCK5 ZBTB4 MECP2 IFT20 FAM43B FBXO44 POLR2A TMEM233 SGSM1 TMEM9 CAPRIN1 ARPC2 TUBA4A HSH2D MAGI1 ACTA2 LINGO2 LHFPL6 GARRE1 TERB1 CPEB4 ACTN2 ITGA11 RSF1 MRPL19
ALS2CL SNW1 HPSE2 RPS29 PRMT2 GTF3C5 SLC47A1 TMEM68 TM7SF2 APOF GSAP FZD9 SLC7A8 PIK3R1 TMPRSS13 LRIG1 EPPK1 ANKRD42 DIO3 RPS6KA2 ZNF559 DCUN1D5 GPIHBP1 DDIT4L LCE1B
CILP2 PCOLCE2 COL7A1 SNRPE RBM34 TBL1Y MSRB2 LTA ANO5 LIN9 PLEKHA3 LINGO3 ZSWIM9 CCNP CAMKK2 CLUH CCDC179 WFDC5 SLC32A1 HOOK3 ZBTB8A ESYT2 CXCR2 BTNL3 MAMDC4
EDN1 RNF111 RHPN1 PRSS57 MAEA TIMP2 PEX11A ZNF292 XTBD1 ATP2A1 SLC39A13 ZFP36L2 TMEM121 LATS1 MX2 FABP12 TRPV2 CXCL5 CYP4A11 CREB3L4 BEST4 WDR93 HTR3B PROZ KCNQ2
NOM1 SLC7A14 YJU2 METTL25B LINC02560 CIMIP2B TEX26 TTC24 OTOP3 IFNB1 PROK1 ALOXE3 C2CD4A CEP192 ADAM2 REST EVX1 SPG11 GP1BA NUFIP2 RABL6 GLTPD2 USP38 CDC25C PAPSS1
MANBA CSTB PRSS27 RRM2B CMSS1 MUC22 EDDM3A SENP5 BSG MITD1 EML2 TTL IFNAR2 NRTN ENTHD1 SEMA6D NR3C1 SCAND1 SCARA3 ISCA2 BID FGFRL1 LYSMD1 CSTF2T DLK1
AMOT OR7D4 RDH5 TUBGCP4 LARGE1 DRC2 SMIM39 CDH22 PROS1 INTS10 RBM26 DCTN5 TEAD3 CCL18 RAB29 CAGE1 DIAPH1 OS9 TLL2 ADGRA3 ASAP3 DAZ2 DAZ4 HS3ST2 PRSS50
SP100 NAPRT CHAD ALLC PPP1R3C HUNK RARRES1 KIF11 TMEM87A TECTA ITPRIPL2 STK38 ZNF878 HBD HMGN4 UBE2C NDUFA1 MED15 ADAM33 MBD3L4 SPDYE4 KCNB1 LSM2 PPIL1 ATP11A
EPN1 SOX7 PIGF ANGPT2 SNRPG GSPT1 TRIM67 MAG CD46 ACTA1 JAZF1 TAGLN2 IDE TNPO3 RAB31 NBPF14 PTPDC1 CFAP299 PTPN18 SH3KBP1 GTF2H4 LHX5 SLC6A20 NEIL2 TTC21B
AP5Z1 LIME1 GABRR2 HMGCS2 KCNK5 KIAA1549 LDLRAD4 ZC3H8 ARL6IP6 CFAP221 PYGL ANGPTL6 AXIN2 TMEM167B ANKH EZH2 OSMR PSTK BIRC2 PRLR SCAF8 CACNA1A UBP1 CASP7 ACVR1C
ZNF660 CD1D IDH1 ZFYVE9 OR1I1 WDR87 ZNF589 PIGG ANXA11 GPATCH4 KDM4A PLD4 PYROXD2 RNF186 PAFAH2 OR52E1 MTFP1 ALX3 PIP4P2 H2AZ1 FAM90A10 UBE2L5 FAM90A19 LPCAT4 LMBR1L
ETV3L VPS28 BCL6 TMEM258 PGR NRP2 MLXIPL CYP3A5 UBTF EPGN MRPL11 WDR7 ZNF219 CPA4 FEN1 DNAJC11 ZMIZ2 CYP2A7 AUTS2 PSMD5 ZNF135 PWWP2A ATP6V0A4 DCAF12L2 DCAF12L1
PRPF6 FZD7 SUN1 FADS2 STARD10 MGAT5 VSIG10L TSKS GPNMB WNT5A KIF12 KIF1C MAFF DHX37 ZBTB26 IFT122 ITGB1BP1 CTPS2 CRYGA PLP2 SMIM7 RDH11 ECHDC3 OLFM4 COL8A2
EPHX2 CSMD3 SLC25A42 PDZD11 RNF167 COQ10B LCE1E NUAK1 XPNPEP2 RAET1G OR4N5 SAA2-SAA4 RC3H2 SLC25A11 TUBA3C UGT2A3 MEX3A UBXN1 TMEM38A COPA DUSP9 PNLIPRP2 CCDC32 ELAPOR2 H2AB2
DRC5 PSMB9 PLA2G6 MARK4 PSMD13 UBA1 GADD45B EPCAM PDZRN4 ADARB1 SCARF2 RPS27 PARD3 UTP14C MTIF2 ACO2 IGFALS GRK7 PSMD3 ZNF134 FCN3 ZKSCAN2 WDR70 SLC27A6 JPH4
COL22A1 CD80 CD302 STRN CNTN2 GAD2 GSTT2 APIP PRDM15 UBE2O GTPBP4 FAM229A RPS6KA4 TJP2 TUB ZNF613 STK4 PAIP2B ARSF MTERF2 NPRL3 SIRT3 EFNA3 MYBPC1 CYB561D1
PKP3 RAB18 ECSCR PON3 NCMAP PLCG1 NKAPL THPO COL1A1 TMEM238 DEFB104A LRR1 GNPDA1 ARL8A IQGAP1 RAB3D UNC5CL MGAT4A RPL10A MACO1 SELENOP LRRC28 SORBS1 FKBP15 SKA2
MGA KCTD13 VSNL1 YWHAE KIAA1210 EMILIN1 SCARF1 HM13 ESYT1 KIF21B PLBD2 GP6 ZC3H10 ZNF133 FUS ZNF676 ZFP62 PICK1 GDPD1 TULP4 ACTR3C TBCEL DMRTC1 ZNF316 MLKL
TMEM213 AMACR DUS1L TSPY10 ZNF169 MTHFD2L TP53TG5 SLC37A3 MSI2 TRIM45 GAGE12B DDOST CSNK1D IGF2BP3 KANTR GNAT2 IRS4 IRS1 MFAP2 SPOCD1 KCNJ1 INTU LIMA1 VWA5B2 CCDC110
MBD4 TRIM61 RAB15 PTP4A3 POLR2M BAZ2A SLC9A8 GJD4 RGS22 PPM1J ABHD11 AIMP2 PICALM IFIT1B SMLR1 BCAM SPIB CEP85L MYO5C YAE1 RTL5 SMIM30 LINC02268 RNF228 SPMIP6
UFSP2 CFH SIDT2 PSMB5 TEX28 BPNT1 TMEM254 TMUB2 TPSAB1 ATP10A EPHA2 COL9A3 CD200R1 IGSF1 RAB5B BUB1 AHCTF1 EMX1 PTGES2 ZNF785 GRK1 EFCAB5 RSPRY1 CYP2R1 EBF1
IMPACT PRSS55 ZNF654 MTG2 FADS6 CCDC28B TRPM8 SAP25 EIF3F LANCL2 ZNF567 TMEM132C WDR86 MINK1 THSD1 MMP21 TSFM RNPC3 DOCK3 MED12 TKTL1 EBAG9 TNNT3 ATXN7L2 NXPH1
ZNF208 DNAJC5G STAU2 HLX GZF1 ANOS1 LRFN2 SUB1 CHPF2 POMZP3 LRIT1 GSE1 ZNF775 MYOC CACNG4 GLI2 GSTK1 TOE1 MLANA HSPA5 FTHL17 KRT82 NADK CEP162 HBG1
NFIX PSME3IP1 ODAD1 FCSK PLAAT4 ITPRID1 CFAP96 PTPN11 OR4A47 TESC CCDC171 BCL2L13 ZIM3 TNKS2 DYNLL2 HELZ KCNN2 HCK CCDC183 CLEC4M PAGE4 OLFML1 RPL5 CXCR4 CYP2C18
FAM8A1 ABCG8 ZNF136 MORC1 MFSD6L SMARCE1 MCF2 PRAME AK9 EIF3D PPL REEP5 SLC28A1 INPP5D GATM DTNBP1 GPR173 CEACAM21 FLNC AFG2B DEFB125 TET1 PROM2 MB21D2 ETV5
CTPS1 RASSF1 CYP26A1 WNT8B ARPP21 ZNF555 ATF6 CORO1A CC2D2A SLC15A4 AIFM3 LMO4 CCL4 WDTC1 TCF7L1 HYAL2 RAB1B PRMT1 EGFL8 SIGLECL1 ARHGEF5 MAPRE3 ZCCHC9 KDELR3 MYBPHL
NCBP2L SLC4A10 TRIO GTF3C3 ISG15 HMCN1 GOLGA7B MEX3C SF3A1 COG4 C1QTNF4 PLEKHD1 GPR137 ANKRA2 ANAPC11 OSTC KL CWF19L2 ANTKMT MICOS10 TAFA1 PJVK CCDC196 FBXL19 CLEC18A
CSNK1A1L CKMT2 BCL2L10 BCL2L12 NCOA5 FUT2 PDE7A CCDC184 CDK11A CDK11B TNP1 PTGES3 PTAR1 NXNL2 TIPRL SYPL2 APLNR ARHGAP21 GAL3ST1 ZGPAT CCDC9 EVC2 LRRC32 SMYD3 IL12B
ARL14 ABHD5 CBFA2T3 SMIM1 SYTL2 TTC32 CEACAM20 ARL4C GRM8 HOXB4 CCDC89 DGKE MPP2 PTCHD4 VCP LGR6 FERD3L FOXJ3 ZNF345 SMIM3 PARP10 CD164L2 SAMM50 ESPN PNISR
PRX UNC13A PSMC5 UST MYBPC3 RUNDC3B CDC123 HEATR9 ZNF202 NSMAF FGD1 ENAH ZNF850 COX7C TLE2 PCDHB16 ZBTB16 PDE9A FYN POLR2L PPM1M STARD8 TMEM114 HNF1A KIF5B
BLM FPGT-TNNI3K TMEM126B EPRS1 RBIS H1-5 EEF1AKMT4-ECE2 MAP3K21 PHETA2 RPSA2 FAM237A MAGT1 B3GAT3 CLMP ZNF490 EPOR NADSYN1 FBXO48 MRPL12 SLC22A24 HELQ CD5L TBC1D10A ZNF540 MRPS18C
DUOX1 FAM187A MUS81 NIM1K RSAD1 CCL22 POC1B-GALNT4 LLGL2 FLVCR2 CABP1 ARMCX5 MT1F NOP56 ZBED2 NDUFAF6 IFT38 GTF2A1 NPEPPS ZNF648 LOXL2 CTIF FAT4 AMELY PFKFB2 SECISBP2
CENPL OR6J1 RTP2 GMPPB OIT3 DNAAF3 AIPL1 KISS1R NPTX1 YIF1A PARD6A PTCD2 FOXJ1 TMEM71 WRNIP1 BRINP1 ORAI3 ZNF714 LILRB4 VPREB1 RTN2 SLMAP ADIPOQ HMGXB4 FA2H
ZNF284 SIX1 LYRM1 ATP6AP1 PEX6 GGT5 TMIE CATSPER3 S1PR5 FKRP DHCR7 SYCE1L GCFC2 BCDIN3D TMEM117 CSF2 PCCA TMEM170A WDSUB1 TRIM49B TRIM49C LY6D SPIC VGLL3 TAS2R60
STAT3 PRXL2A H2AX MTARC2 CCDC187 CIROP ECRG4 SHOC1 NLRP2B SLC60A1 CHST6 BCOR CCDC74B AMIGO1 BRD1 ARIH1 CEP70 AP1S3 ASGR1 BRF1 B3GNT2 AFMID CCNG2 CCT8L2 ASIC3
